Set: Seckel syndrome
Species: Homo sapiens
Database: Enrichr library Rare Diseases AutoRIF ARCHS4 Predictions
Set type: genes associated with a disease
Resource: https://amp.pharm.mssm.edu/geneshot/

Genes (200):
PARP1, SUPT16H, CAD, RRP1B, HCFC1, POLQ, NUP155, PAICS, SMC4, KHSRP, DKC1, BUB1, CCNF, IQGAP3, STIL, PRKDC, TMPO, PRC1, CKAP2L, CDC45, CHAF1A, RRM1, CDCA2, XPO5, MYBBP1A,
PBK, DARS2, EIF4G1, MCM7, AHCY, E2F1, KIF11, CDC20, NOP14, MCM10, NCAPG, CKAP5, NEMP1, MYBL2, TOPBP1, AURKB, KIF4A, STIP1, LMNB1, MELK, PPM1G, NUF2, SSRP1, KPNB1, SMC2,
LMNB2, INCENP, DDX21, TCF19, DEPDC1, LIG1, MCM3, FBXO5, ILF3, TFDP1, PTBP1, HNRNPU, MKI67, DTL, BLM, KIF23, TTK, BAZ1B, CDCA5, IPO7, NUSAP1, CTPS1, SHCBP1, KNTC1, UBA2,
TICRR, ZWINT, DEK, PCNA, SMC1A, HASPIN, KIF22, MCM4, PFAS, POLE, MCM5, SPAG5, TTF2, RFC3, NONO, SERBP1, ECT2, IPO5, HEATR1, NUP153, SF3B3, KIF2C, CEP85, ORC1, HNRNPA2B1,
SRSF1, MTHFD1, TOP2A, HNRNPL, CCNB1, CDCA8, LARP1, TRIM28, NCAPD3, HSPD1, RRM2, VARS1, DDX11, TCOF1, SRPK1, MDC1, ATAD2, FOXM1, ASPM, POLD1, RAD18, DHX37, ANLN, CSE1L, CCT6A,
MCM2, HJURP, CEP55, UHRF1, CDC25C, WDHD1, ESPL1, PRPF8, DHFR, NCAPH, RACGAP1, CIP2A, XRCC5, PA2G4, HMMR, NDC1, NUP210, BIRC5, FANCI, NUP188, CCT3, SKA3, RAD54L, XPO1, PKMYT1,
BRCA2, RCC2, ARHGAP11A, RUMY3, CDC6, NUP205, BRCA1, GART, NCAPD2, LRPPRC, KIF20A, BUB1B, RUMY4, MAD2L1, TIMELESS, TACC3, PLK1, PLK4, XPOT, DIAPH3, NOLC1, CCNA2, CCT5, RAD51AP1, TSR1,
KIFC1, CNOT1, FEN1, RCC1, NCAPG2, EIF3B, E2F8, TYMS, GCN1, POLA1, DHX9, CCT7, CENPU, HNRNPF, TPX2, EXO1, KIF15, KIF14, CDC25A, NSD2, G3BP1, SYNCRIP, GINS1, ANAPC1, RFWD3
